microRNA set: neuron projection (GO:0043005)
Species: Homo sapiens
Database: miEAA, GO Annotations indirect mature

microRNAs (1606):
hsa-miR-632, hsa-miR-2682-5p, hsa-miR-34a-5p, hsa-miR-6858-3p, hsa-miR-4251, hsa-miR-1248, hsa-miR-3651, hsa-miR-3617-3p, hsa-miR-4694-5p, hsa-miR-501-5p, hsa-miR-6769b-3p, hsa-miR-519c-3p, hsa-miR-922, hsa-miR-708-5p, hsa-miR-424-5p, hsa-miR-590-3p, hsa-miR-5087, hsa-miR-4434, hsa-miR-31-3p, hsa-miR-3614-5p, hsa-miR-1275, hsa-miR-183-3p, hsa-miR-802, hsa-let-7c-5p, hsa-miR-4330,
hsa-miR-4753-3p, hsa-let-7b-3p, hsa-miR-3927-3p, hsa-miR-3916, hsa-miR-548av-3p, hsa-miR-8063, hsa-miR-671-5p, hsa-miR-224-3p, hsa-miR-450a-5p, hsa-miR-192-3p, hsa-miR-6894-5p, hsa-miR-7150, hsa-miR-4783-5p, hsa-miR-146a-5p, hsa-miR-5691, hsa-miR-217-5p, hsa-miR-943, hsa-miR-7159-3p, hsa-miR-4435, hsa-miR-3622a-5p, hsa-miR-500b-3p, hsa-miR-509-5p, hsa-miR-125a-5p, hsa-miR-1915-3p, hsa-miR-4282,
hsa-miR-6854-5p, hsa-miR-206, hsa-miR-6741-5p, hsa-miR-26b-5p, hsa-miR-6512-5p, hsa-miR-1279, hsa-miR-1207-3p, hsa-miR-1178-3p, hsa-miR-1263, hsa-miR-4735-5p, hsa-miR-150-5p, hsa-miR-6848-3p, hsa-miR-518a-5p, hsa-miR-378a-5p, hsa-miR-4298, hsa-miR-181b-3p, hsa-miR-6817-3p, hsa-miR-6734-5p, hsa-miR-6818-5p, hsa-miR-3177-5p, hsa-miR-6846-5p, hsa-miR-548aj-3p, hsa-miR-205-3p, hsa-miR-215-3p, hsa-miR-5197-3p,
hsa-miR-4786-5p, hsa-miR-6506-5p, hsa-miR-6867-5p, hsa-miR-6074, hsa-miR-764, hsa-miR-10b-5p, hsa-miR-1257, hsa-miR-212-5p, hsa-miR-939-5p, hsa-miR-711, hsa-miR-522-5p, hsa-miR-3155b, hsa-miR-5591-3p, hsa-miR-150-3p, hsa-miR-6128, hsa-miR-4650-3p, hsa-miR-7515, hsa-miR-296-3p, hsa-miR-204-3p, hsa-miR-4999-5p, hsa-miR-4528, hsa-miR-138-5p, hsa-miR-4257, hsa-miR-365a-3p, hsa-miR-4747-3p,
hsa-miR-4496, hsa-miR-4658, hsa-miR-4536-5p, hsa-miR-548q, hsa-miR-7154-3p, hsa-miR-3157-3p, hsa-miR-511-3p, hsa-miR-4474-3p, hsa-miR-877-5p, hsa-miR-548as-3p, hsa-miR-4709-3p, hsa-miR-6737-3p, hsa-miR-494-3p, hsa-miR-6782-3p, hsa-miR-5590-3p, hsa-miR-3170, hsa-miR-4750-3p, hsa-miR-5008-3p, hsa-miR-561-3p, hsa-miR-6780a-5p, hsa-miR-6765-3p, hsa-miR-501-3p, hsa-miR-3973, hsa-miR-6729-5p, hsa-miR-4258,
hsa-miR-29b-3p, hsa-miR-155-5p, hsa-miR-7110-3p, hsa-miR-133b, hsa-miR-218-5p, hsa-miR-4458, hsa-miR-3148, hsa-miR-6790-3p, hsa-miR-5696, hsa-miR-136-3p, hsa-miR-7-5p, hsa-miR-622, hsa-miR-15a-5p, hsa-miR-548s, hsa-miR-6803-5p, hsa-miR-892a, hsa-miR-6127, hsa-miR-548bb-3p, hsa-miR-3617-5p, hsa-miR-4763-3p, hsa-miR-219a-5p, hsa-miR-7852-3p, hsa-miR-26a-5p, hsa-miR-4780, hsa-miR-335-5p,
hsa-miR-101-3p, hsa-miR-4525, hsa-miR-3927-5p, hsa-miR-4647, hsa-miR-3682-3p, hsa-miR-1225-5p, hsa-miR-6757-3p, hsa-miR-370-3p, hsa-miR-3685, hsa-miR-519c-5p, hsa-miR-6732-5p, hsa-miR-149-5p, hsa-miR-7106-5p, hsa-miR-4690-3p, hsa-miR-485-5p, hsa-miR-7151-3p, hsa-miR-222-5p, hsa-miR-3140-5p, hsa-miR-3122, hsa-miR-6795-3p, hsa-miR-30a-5p, hsa-miR-4649-3p, hsa-miR-4426, hsa-miR-7848-3p, hsa-miR-1273h-3p,
hsa-miR-520g-3p, hsa-miR-3196, hsa-miR-4287, hsa-miR-1225-3p, hsa-miR-519a-3p, hsa-miR-555, hsa-miR-6076, hsa-miR-548t-3p, hsa-miR-3978, hsa-miR-1234-3p, hsa-miR-876-3p, hsa-miR-6776-5p, hsa-miR-5587-5p, hsa-miR-548v, hsa-miR-421, hsa-miR-4720-3p, hsa-miR-296-5p, hsa-miR-6814-5p, hsa-miR-29a-3p, hsa-miR-4471, hsa-miR-223-3p, hsa-miR-548e-5p, hsa-miR-27a-5p, hsa-miR-4325, hsa-miR-6515-5p,
hsa-miR-4688, hsa-miR-3935, hsa-miR-4301, hsa-miR-19b-3p, hsa-miR-7703, hsa-miR-190a-5p, hsa-miR-615-3p, hsa-miR-3154, hsa-miR-1271-3p, hsa-miR-4723-3p, hsa-miR-7111-3p, hsa-miR-518d-5p, hsa-miR-4418, hsa-miR-6760-3p, hsa-miR-5580-5p, hsa-miR-4540, hsa-miR-4480, hsa-miR-503-5p, hsa-miR-4767, hsa-miR-4444, hsa-miR-6767-3p, hsa-miR-224-5p, hsa-miR-4309, hsa-miR-663a, hsa-miR-6784-3p,
hsa-miR-4446-3p, hsa-miR-411-5p, hsa-miR-647, hsa-miR-10b-3p, hsa-miR-4691-3p, hsa-miR-605-3p, hsa-miR-548p, hsa-miR-663b, hsa-miR-6885-5p, hsa-miR-636, hsa-miR-4643, hsa-miR-508-5p, hsa-miR-760, hsa-miR-2276-3p, hsa-miR-4445-5p, hsa-miR-564, hsa-miR-4720-5p, hsa-miR-548an, hsa-miR-6838-3p, hsa-miR-362-3p, hsa-miR-506-5p, hsa-miR-1180-5p, hsa-miR-4486, hsa-miR-520h, hsa-miR-1295a,
hsa-miR-208a-3p, hsa-miR-5704, hsa-miR-4663, hsa-miR-483-5p, hsa-miR-9-3p, hsa-miR-450a-2-3p, hsa-miR-6781-5p, hsa-miR-670-3p, hsa-miR-3180, hsa-miR-6895-5p, hsa-miR-33b-5p, hsa-miR-1908-5p, hsa-miR-363-5p, hsa-miR-6756-3p, hsa-miR-92a-3p, hsa-miR-550a-5p, hsa-miR-221-5p, hsa-miR-7160-5p, hsa-miR-6892-3p, hsa-miR-6810-3p, hsa-miR-4644, hsa-miR-4743-3p, hsa-miR-3926, hsa-miR-525-5p, hsa-miR-6729-3p,
hsa-miR-21-5p, hsa-miR-6865-5p, hsa-miR-766-3p, hsa-miR-1915-5p, hsa-miR-6824-5p, hsa-miR-4253, hsa-miR-6079, hsa-miR-6782-5p, hsa-miR-4684-5p, hsa-miR-5010-3p, hsa-miR-4770, hsa-miR-608, hsa-miR-6740-5p, hsa-miR-5196-5p, hsa-miR-3929, hsa-miR-6808-3p, hsa-miR-148b-5p, hsa-miR-6792-5p, hsa-miR-1909-3p, hsa-miR-6760-5p, hsa-miR-7114-3p, hsa-miR-4316, hsa-miR-1250-3p, hsa-miR-98-5p, hsa-miR-4314,
hsa-miR-513b-5p, hsa-miR-98-3p, hsa-miR-1256, hsa-miR-1224-3p, hsa-miR-545-5p, hsa-miR-4436b-5p, hsa-miR-4292, hsa-miR-337-3p, hsa-miR-597-5p, hsa-miR-606, hsa-miR-3065-5p, hsa-miR-4502, hsa-miR-148a-3p, hsa-miR-4775, hsa-miR-5584-3p, hsa-miR-5002-5p, hsa-miR-6805-5p, hsa-miR-3658, hsa-miR-3179, hsa-miR-4452, hsa-miR-423-5p, hsa-miR-433-5p, hsa-miR-3162-5p, hsa-miR-3163, hsa-miR-6764-5p,
hsa-miR-4430, hsa-miR-219b-3p, hsa-miR-134-5p, hsa-miR-4657, hsa-miR-568, hsa-miR-1302, hsa-miR-3613-3p, hsa-miR-136-5p, hsa-miR-4803, hsa-miR-30c-5p, hsa-miR-769-5p, hsa-miR-500a-5p, hsa-miR-320a-3p, hsa-miR-3192-3p, hsa-miR-1227-5p, hsa-miR-7-2-3p, hsa-miR-493-3p, hsa-miR-4789-5p, hsa-miR-18a-5p, hsa-miR-548x-3p, hsa-miR-6862-5p, hsa-miR-3156-3p, hsa-miR-6762-5p, hsa-miR-552-3p, hsa-miR-1295b-3p,
hsa-miR-4479, hsa-miR-211-3p, hsa-miR-5010-5p, hsa-miR-653-3p, hsa-miR-190a-3p, hsa-miR-122b-3p, hsa-miR-4259, hsa-miR-6843-3p, hsa-miR-106a-5p, hsa-miR-6129, hsa-miR-99b-3p, hsa-miR-548aq-3p, hsa-miR-144-3p, hsa-miR-4269, hsa-miR-5088-3p, hsa-miR-4716-3p, hsa-miR-6888-5p, hsa-miR-384, hsa-miR-1-3p, hsa-miR-5701, hsa-miR-3689a-3p, hsa-miR-6748-5p, hsa-miR-128-2-5p, hsa-miR-7705, hsa-miR-7854-3p,
hsa-miR-4270, hsa-miR-7153-5p, hsa-miR-3186-5p, hsa-miR-4450, hsa-miR-4674, hsa-miR-24-3p, hsa-miR-6511b-3p, hsa-miR-6743-5p, hsa-miR-301b-3p, hsa-miR-3609, hsa-miR-638, hsa-miR-544b, hsa-miR-6796-3p, hsa-miR-6860, hsa-miR-3190-3p, hsa-miR-3681-3p, hsa-miR-6734-3p, hsa-miR-4646-5p, hsa-miR-514b-5p, hsa-miR-204-5p, hsa-miR-874-3p, hsa-miR-196b-5p, hsa-miR-3666, hsa-miR-3667-3p, hsa-miR-214-5p,
hsa-miR-6875-5p, hsa-miR-124-3p, hsa-miR-4755-5p, hsa-miR-1827, hsa-miR-4500, hsa-miR-548ar-3p, hsa-miR-4436b-3p, hsa-miR-4276, hsa-miR-5571-3p, hsa-miR-20b-5p, hsa-miR-1182, hsa-let-7a-2-3p, hsa-miR-1343-5p, hsa-miR-3065-3p, hsa-miR-519d-3p, hsa-miR-375-3p, hsa-miR-4710, hsa-miR-372-3p, hsa-miR-6778-3p, hsa-miR-4724-5p, hsa-miR-1238-5p, hsa-miR-3614-3p, hsa-miR-4539, hsa-miR-3941, hsa-miR-519e-5p,
hsa-miR-3620-3p, hsa-miR-2054, hsa-miR-181b-5p, hsa-miR-515-5p, hsa-miR-548z, hsa-miR-5586-3p, hsa-miR-106b-3p, hsa-miR-539-5p, hsa-miR-6773-3p, hsa-miR-591, hsa-miR-208b-3p, hsa-miR-147a, hsa-miR-106a-3p, hsa-miR-5004-5p, hsa-miR-6787-3p, hsa-miR-6838-5p, hsa-miR-4505, hsa-miR-8055, hsa-miR-4263, hsa-miR-214-3p, hsa-miR-3157-5p, hsa-miR-627-3p, hsa-miR-4289, hsa-miR-6826-5p, hsa-miR-133a-5p,
hsa-miR-128-1-5p, hsa-miR-4278, hsa-miR-4789-3p, hsa-miR-4508, hsa-miR-1285-3p, hsa-miR-582-5p, hsa-miR-96-5p, hsa-miR-106b-5p, hsa-miR-6827-5p, hsa-miR-6842-5p, hsa-miR-5582-3p, hsa-miR-3650, hsa-miR-29a-5p, hsa-miR-4672, hsa-miR-3668, hsa-miR-6766-5p, hsa-miR-6770-5p, hsa-miR-3151-5p, hsa-miR-4517, hsa-miR-6849-3p, hsa-miR-4797-3p, hsa-miR-7853-5p, hsa-miR-1252-3p, hsa-miR-142-3p, hsa-miR-181c-3p,
hsa-miR-3155a, hsa-miR-1193, hsa-miR-6783-5p, hsa-miR-6500-3p, hsa-miR-576-5p, hsa-miR-122-5p, hsa-miR-3127-5p, hsa-miR-449b-5p, hsa-miR-367-3p, hsa-miR-6872-3p, hsa-miR-4252, hsa-miR-625-5p, hsa-miR-211-5p, hsa-miR-8087, hsa-miR-6847-3p, hsa-miR-3974, hsa-miR-4527, hsa-miR-6815-5p, hsa-miR-8088, hsa-miR-3118, hsa-miR-3187-3p, hsa-miR-3914, hsa-miR-2392, hsa-miR-302b-3p, hsa-miR-340-5p,
hsa-miR-3184-5p, hsa-miR-4433b-5p, hsa-miR-4521, hsa-let-7b-5p, hsa-miR-520a-3p, hsa-miR-2861, hsa-miR-3074-5p, hsa-miR-429, hsa-miR-6731-3p, hsa-miR-331-3p, hsa-miR-185-3p, hsa-let-7f-1-3p, hsa-miR-4709-5p, hsa-miR-6868-3p, hsa-miR-941, hsa-miR-1264, hsa-miR-7108-3p, hsa-miR-4778-5p, hsa-miR-5695, hsa-miR-6802-3p, hsa-miR-6747-5p, hsa-miR-1233-3p, hsa-miR-140-3p, hsa-miR-2114-5p, hsa-miR-6844,
hsa-let-7g-5p, hsa-miR-762, hsa-miR-378a-3p, hsa-miR-18a-3p, hsa-miR-6069, hsa-miR-6808-5p, hsa-miR-4723-5p, hsa-miR-374a-5p, hsa-miR-4795-3p, hsa-miR-6845-5p, hsa-miR-2355-3p, hsa-miR-3678-3p, hsa-miR-3150a-3p, hsa-miR-34c-5p, hsa-miR-562, hsa-miR-505-5p, hsa-miR-548ah-3p, hsa-miR-4319, hsa-miR-4756-5p, hsa-miR-5698, hsa-miR-221-3p, hsa-miR-4786-3p, hsa-miR-520d-3p, hsa-miR-6124, hsa-miR-425-5p,
hsa-miR-3919, hsa-miR-6727-5p, hsa-miR-5583-3p, hsa-miR-4739, hsa-miR-3913-5p, hsa-let-7f-5p, hsa-miR-588, hsa-miR-3197, hsa-miR-3689c, hsa-miR-3679-3p, hsa-miR-5197-5p, hsa-miR-219a-2-3p, hsa-miR-7160-3p, hsa-miR-6501-5p, hsa-miR-6751-5p, hsa-miR-587, hsa-miR-5571-5p, hsa-miR-508-3p, hsa-miR-26a-2-3p, hsa-miR-4790-3p, hsa-miR-519b-3p, hsa-miR-1296-5p, hsa-miR-7152-3p, hsa-miR-423-3p, hsa-miR-4256,
hsa-miR-3667-5p, hsa-miR-4802-5p, hsa-miR-655-5p, hsa-miR-4704-5p, hsa-miR-6802-5p, hsa-miR-4446-5p, hsa-miR-6516-3p, hsa-miR-6819-3p, hsa-miR-6826-3p, hsa-miR-27a-3p, hsa-miR-6766-3p, hsa-miR-195-5p, hsa-miR-4701-3p, hsa-miR-1295b-5p, hsa-miR-8059, hsa-miR-6720-5p, hsa-miR-6086, hsa-miR-146b-5p, hsa-miR-5585-3p, hsa-miR-6132, hsa-miR-6130, hsa-miR-620, hsa-miR-6773-5p, hsa-miR-301a-3p, hsa-miR-6742-3p,
hsa-miR-889-3p, hsa-miR-6131, hsa-miR-4641, hsa-miR-3199, hsa-miR-1260b, hsa-miR-4311, hsa-miR-4731-3p, hsa-miR-5589-3p, hsa-miR-4537, hsa-miR-526b-3p, hsa-miR-5089-5p, hsa-miR-125b-5p, hsa-miR-6835-5p, hsa-miR-4675, hsa-miR-1307-3p, hsa-miR-4329, hsa-miR-500b-5p, hsa-miR-4799-5p, hsa-miR-335-3p, hsa-miR-1233-5p, hsa-miR-196a-5p, hsa-miR-382-3p, hsa-miR-3606-3p, hsa-miR-543, hsa-miR-598-5p,
hsa-miR-5589-5p, hsa-miR-6837-5p, hsa-miR-6749-3p, hsa-miR-30e-3p, hsa-miR-95-5p, hsa-miR-548ae-3p, hsa-miR-6786-3p, hsa-miR-655-3p, hsa-miR-130b-5p, hsa-miR-552-5p, hsa-miR-409-3p, hsa-miR-6801-3p, hsa-miR-3925-3p, hsa-miR-718, hsa-miR-548d-3p, hsa-miR-1237-3p, hsa-miR-34b-5p, hsa-miR-1323, hsa-miR-6779-5p, hsa-miR-3942-3p, hsa-miR-6085, hsa-miR-4680-5p, hsa-miR-6876-3p, hsa-miR-4683, hsa-miR-6722-3p,
hsa-miR-548l, hsa-miR-3126-5p, hsa-miR-1284, hsa-miR-6747-3p, hsa-miR-6752-5p, hsa-miR-371b-5p, hsa-miR-377-3p, hsa-miR-4738-3p, hsa-miR-193a-3p, hsa-miR-891a-3p, hsa-miR-625-3p, hsa-miR-6787-5p, hsa-miR-4677-3p, hsa-miR-6821-3p, hsa-miR-885-5p, hsa-miR-640, hsa-miR-3529-3p, hsa-miR-3934-3p, hsa-miR-4668-5p, hsa-miR-4639-3p, hsa-miR-2052, hsa-miR-6780b-3p, hsa-miR-548o-3p, hsa-miR-361-3p, hsa-miR-4707-3p,
hsa-miR-3646, hsa-miR-6825-5p, hsa-miR-4455, hsa-miR-6513-3p, hsa-miR-1208, hsa-miR-323a-3p, hsa-miR-889-5p, hsa-miR-297, hsa-miR-3920, hsa-miR-361-5p, hsa-miR-15b-3p, hsa-miR-4766-5p, hsa-miR-3145-5p, hsa-miR-2110, hsa-miR-6864-3p, hsa-miR-548ao-5p, hsa-miR-374c-5p, hsa-miR-4645-3p, hsa-miR-466, hsa-miR-579-3p, hsa-miR-550a-3-5p, hsa-miR-1301-3p, hsa-miR-6780b-5p, hsa-miR-6511a-3p, hsa-miR-1227-3p,
hsa-miR-6771-5p, hsa-miR-3662, hsa-miR-6775-5p, hsa-miR-548j-3p, hsa-miR-6721-5p, hsa-miR-4779, hsa-miR-6890-5p, hsa-miR-4288, hsa-miR-186-5p, hsa-miR-124-5p, hsa-miR-339-5p, hsa-miR-3158-5p, hsa-miR-4700-5p, hsa-miR-641, hsa-miR-3134, hsa-miR-3942-5p, hsa-miR-15b-5p, hsa-miR-22-3p, hsa-miR-130b-3p, hsa-miR-6775-3p, hsa-miR-4696, hsa-miR-7158-3p, hsa-miR-5693, hsa-miR-646, hsa-miR-4470,
hsa-miR-4671-3p, hsa-miR-6769b-5p, hsa-miR-3189-3p, hsa-miR-509-3-5p, hsa-miR-3945, hsa-miR-495-3p, hsa-miR-541-5p, hsa-miR-4684-3p, hsa-miR-4303, hsa-miR-342-3p, hsa-miR-191-3p, hsa-miR-493-5p, hsa-miR-3120-5p, hsa-miR-370-5p, hsa-miR-4651, hsa-miR-642b-5p, hsa-miR-498-5p, hsa-miR-660-5p, hsa-miR-6845-3p, hsa-miR-1229-3p, hsa-miR-135a-3p, hsa-miR-7-1-3p, hsa-miR-766-5p, hsa-miR-6077, hsa-miR-7106-3p,
hsa-miR-10a-5p, hsa-miR-6758-3p, hsa-miR-6083, hsa-miR-6728-5p, hsa-miR-6731-5p, hsa-miR-6769a-3p, hsa-miR-4715-5p, hsa-miR-1287-5p, hsa-miR-6793-3p, hsa-miR-4722-5p, hsa-miR-196a-3p, hsa-miR-330-3p, hsa-miR-33a-3p, hsa-miR-184, hsa-miR-30c-2-3p, hsa-miR-107, hsa-miR-4485-5p, hsa-miR-6832-3p, hsa-miR-765, hsa-miR-3121-5p, hsa-miR-129-5p, hsa-miR-524-3p, hsa-miR-374b-5p, hsa-miR-449a, hsa-miR-1914-3p,
hsa-miR-4743-5p, hsa-miR-5011-5p, hsa-miR-519a-5p, hsa-miR-7977, hsa-miR-3146, hsa-miR-644a, hsa-miR-19b-1-5p, hsa-miR-1537-5p, hsa-miR-29c-3p, hsa-miR-615-5p, hsa-miR-6840-3p, hsa-miR-92b-3p, hsa-miR-6724-5p, hsa-miR-99a-5p, hsa-miR-3665, hsa-miR-202-5p, hsa-miR-1292-3p, hsa-miR-3182, hsa-miR-1587, hsa-miR-548ay-3p, hsa-miR-4685-5p, hsa-miR-3934-5p, hsa-miR-299-3p, hsa-miR-3908, hsa-miR-542-5p,
hsa-miR-4297, hsa-miR-372-5p, hsa-miR-6512-3p, hsa-miR-29b-1-5p, hsa-miR-3124-3p, hsa-let-7f-2-3p, hsa-miR-573, hsa-miR-548n, hsa-miR-1913, hsa-miR-4424, hsa-miR-548am-3p, hsa-miR-885-3p, hsa-miR-4763-5p, hsa-miR-875-3p, hsa-miR-6842-3p, hsa-miR-222-3p, hsa-miR-4633-5p, hsa-miR-541-3p, hsa-miR-4472, hsa-miR-6507-3p, hsa-miR-7154-5p, hsa-miR-376a-5p, hsa-miR-6744-3p, hsa-miR-616-5p, hsa-miR-4729,
hsa-miR-7855-5p, hsa-miR-4778-3p, hsa-miR-100-5p, hsa-miR-6831-5p, hsa-miR-4503, hsa-miR-6848-5p, hsa-miR-30a-3p, hsa-miR-1283, hsa-miR-3160-5p, hsa-miR-4484, hsa-miR-6811-3p, hsa-miR-126-5p, hsa-miR-1914-5p, hsa-miR-5787, hsa-miR-4267, hsa-miR-6752-3p, hsa-miR-1271-5p, hsa-miR-6791-5p, hsa-miR-5003-5p, hsa-miR-4632-5p, hsa-miR-490-3p, hsa-miR-6822-5p, hsa-miR-4423-5p, hsa-miR-6736-3p, hsa-miR-216b-3p,
hsa-miR-4520-3p, hsa-miR-6733-3p, hsa-miR-1245b-3p, hsa-miR-324-5p, hsa-miR-3928-3p, hsa-miR-3183, hsa-miR-130a-5p, hsa-miR-6739-5p, hsa-miR-365b-3p, hsa-miR-338-5p, hsa-miR-1976, hsa-miR-548a-3p, hsa-miR-4695-3p, hsa-miR-4652-3p, hsa-miR-6804-5p, hsa-miR-4732-5p, hsa-miR-3918, hsa-miR-659-3p, hsa-miR-4533, hsa-miR-7113-3p, hsa-miR-6511a-5p, hsa-miR-6878-5p, hsa-miR-518c-3p, hsa-miR-6756-5p, hsa-miR-7159-5p,
hsa-miR-487a-3p, hsa-miR-4687-5p, hsa-miR-5003-3p, hsa-miR-449b-3p, hsa-miR-449c-5p, hsa-miR-29b-2-5p, hsa-miR-376a-3p, hsa-miR-6881-5p, hsa-miR-509-3p, hsa-miR-6890-3p, hsa-miR-519d-5p, hsa-miR-6765-5p, hsa-miR-324-3p, hsa-miR-4711-3p, hsa-miR-519b-5p, hsa-miR-379-3p, hsa-miR-3121-3p, hsa-miR-526a-5p, hsa-miR-373-5p, hsa-miR-7156-3p, hsa-miR-19a-5p, hsa-miR-5692c, hsa-miR-29c-5p, hsa-miR-132-3p, hsa-miR-4801,
hsa-miR-623, hsa-miR-382-5p, hsa-miR-4492, hsa-miR-649, hsa-miR-1203, hsa-miR-1909-5p, hsa-miR-6885-3p, hsa-miR-4260, hsa-miR-6509-3p, hsa-miR-8066, hsa-miR-6798-5p, hsa-miR-4307, hsa-miR-188-3p, hsa-miR-6857-5p, hsa-miR-30d-3p, hsa-miR-338-3p, hsa-miR-4649-5p, hsa-miR-4511, hsa-miR-486-3p, hsa-miR-4753-5p, hsa-miR-4284, hsa-miR-607, hsa-miR-1184, hsa-miR-1912-3p, hsa-miR-27b-3p,
hsa-miR-2115-5p, hsa-miR-6884-3p, hsa-miR-1205, hsa-miR-6780a-3p, hsa-miR-548e-3p, hsa-miR-302e, hsa-miR-6877-3p, hsa-miR-8052, hsa-miR-138-2-3p, hsa-miR-520e-3p, hsa-miR-6840-5p, hsa-miR-197-5p, hsa-miR-6856-5p, hsa-miR-520c-3p, hsa-miR-340-3p, hsa-miR-4501, hsa-miR-558, hsa-miR-6820-5p, hsa-miR-4512, hsa-miR-619-5p, hsa-miR-33a-5p, hsa-miR-3187-5p, hsa-miR-3164, hsa-miR-4794, hsa-miR-8085,
hsa-miR-4725-3p, hsa-miR-6746-5p, hsa-miR-5680, hsa-miR-3173-5p, hsa-miR-27b-5p, hsa-miR-1244, hsa-miR-4312, hsa-miR-3663-5p, hsa-miR-1185-1-3p, hsa-miR-1245a, hsa-miR-4423-3p, hsa-miR-3688-5p, hsa-miR-4425, hsa-miR-6879-5p, hsa-miR-5688, hsa-miR-4768-5p, hsa-miR-4433a-5p, hsa-miR-34a-3p, hsa-miR-1910-3p, hsa-miR-6891-3p, hsa-miR-6503-5p, hsa-miR-302f, hsa-miR-208a-5p, hsa-miR-7162-3p, hsa-miR-513c-5p,
hsa-miR-6888-3p, hsa-miR-20a-3p, hsa-miR-362-5p, hsa-miR-6749-5p, hsa-miR-369-3p, hsa-miR-6755-5p, hsa-miR-676-3p, hsa-miR-3689b-3p, hsa-miR-105-5p, hsa-miR-6755-3p, hsa-miR-629-3p, hsa-miR-7152-5p, hsa-miR-4666a-5p, hsa-miR-634, hsa-miR-5002-3p, hsa-miR-6715b-5p, hsa-miR-153-3p, hsa-miR-504-3p, hsa-miR-513a-3p, hsa-miR-6771-3p, hsa-miR-455-3p, hsa-miR-6513-5p, hsa-miR-3156-5p, hsa-miR-182-5p, hsa-miR-577,
hsa-miR-4685-3p, hsa-miR-4793-5p, hsa-miR-4317, hsa-miR-2355-5p, hsa-miR-5692b, hsa-miR-5572, hsa-miR-19b-2-5p, hsa-miR-4731-5p, hsa-miR-4718, hsa-miR-6836-5p, hsa-miR-302c-5p, hsa-miR-1470, hsa-miR-589-5p, hsa-miR-1289, hsa-miR-4716-5p, hsa-miR-1291, hsa-miR-4420, hsa-miR-548h-3p, hsa-miR-4732-3p, hsa-let-7a-3p, hsa-miR-4467, hsa-miR-6728-3p, hsa-miR-4697-5p, hsa-miR-4787-5p, hsa-miR-603,
hsa-miR-199a-5p, hsa-miR-4482-3p, hsa-miR-6072, hsa-miR-3171, hsa-miR-4662b, hsa-miR-128-3p, hsa-miR-374b-3p, hsa-miR-8082, hsa-miR-2681-5p, hsa-miR-6733-5p, hsa-miR-143-3p, hsa-miR-6763-5p, hsa-miR-346, hsa-miR-2113, hsa-miR-4271, hsa-miR-4447, hsa-miR-6789-5p, hsa-miR-373-3p, hsa-miR-4306, hsa-miR-7847-3p, hsa-miR-6883-5p, hsa-miR-4698, hsa-miR-3162-3p, hsa-miR-6887-3p, hsa-miR-4477b,
hsa-miR-3120-3p, hsa-miR-181d-5p, hsa-miR-5000-3p, hsa-miR-1185-2-3p, hsa-miR-6790-5p, hsa-miR-3659, hsa-miR-199a-3p, hsa-miR-4736, hsa-miR-1236-3p, hsa-miR-1249-5p, hsa-miR-3605-5p, hsa-miR-548aa, hsa-miR-4758-5p, hsa-miR-126-3p, hsa-miR-1199-5p, hsa-miR-8068, hsa-miR-4421, hsa-miR-1306-5p, hsa-miR-6732-3p, hsa-miR-5090, hsa-miR-7704, hsa-miR-4642, hsa-miR-148b-3p, hsa-miR-6715a-3p, hsa-miR-1303,
hsa-miR-4498, hsa-miR-6875-3p, hsa-miR-155-3p, hsa-miR-186-3p, hsa-miR-4691-5p, hsa-miR-4324, hsa-miR-6736-5p, hsa-miR-4493, hsa-miR-152-3p, hsa-miR-5699-3p, hsa-miR-8081, hsa-miR-103a-2-5p, hsa-miR-3149, hsa-miR-497-3p, hsa-miR-4728-5p, hsa-miR-450b-5p, hsa-miR-3192-5p, hsa-miR-3616-3p, hsa-miR-455-5p, hsa-miR-181c-5p, hsa-miR-3185, hsa-miR-5690, hsa-miR-1825, hsa-miR-548ap-3p, hsa-miR-1262,
hsa-miR-3616-5p, hsa-miR-487b-3p, hsa-miR-4662a-3p, hsa-miR-4667-3p, hsa-miR-7107-5p, hsa-miR-664b-3p, hsa-miR-3140-3p, hsa-miR-4797-5p, hsa-miR-5579-5p, hsa-miR-6892-5p, hsa-miR-499b-3p, hsa-miR-6797-3p, hsa-miR-6830-3p, hsa-miR-2053, hsa-miR-520f-3p, hsa-miR-5584-5p, hsa-miR-3664-3p, hsa-miR-548ax, hsa-miR-4724-3p, hsa-miR-6751-3p, hsa-miR-484, hsa-miR-4491, hsa-miR-4291, hsa-miR-1238-3p, hsa-miR-4762-3p,
hsa-miR-130a-3p, hsa-miR-3180-5p, hsa-miR-328-3p, hsa-miR-548ac, hsa-miR-6807-5p, hsa-miR-4328, hsa-miR-8071, hsa-miR-101-5p, hsa-miR-199b-5p, hsa-miR-374a-3p, hsa-miR-6792-3p, hsa-miR-548au-3p, hsa-miR-6799-3p, hsa-miR-3621, hsa-miR-7155-3p, hsa-miR-8060, hsa-miR-505-3p, hsa-miR-6738-5p, hsa-miR-99a-3p, hsa-miR-6882-3p, hsa-miR-376c-3p, hsa-miR-1299, hsa-let-7e-5p, hsa-miR-301a-5p, hsa-miR-194-5p,
hsa-miR-15a-3p, hsa-miR-100-3p, hsa-miR-544a, hsa-miR-486-5p, hsa-miR-1247-3p, hsa-miR-6778-5p, hsa-miR-4272, hsa-miR-525-3p, hsa-miR-940, hsa-miR-202-3p, hsa-miR-3672, hsa-miR-6514-3p, hsa-miR-548az-3p, hsa-miR-4524b-3p, hsa-miR-412-3p, hsa-miR-4694-3p, hsa-miR-548c-3p, hsa-miR-518f-5p, hsa-miR-626, hsa-miR-4665-5p, hsa-miR-1321, hsa-miR-6820-3p, hsa-miR-4487, hsa-miR-513c-3p, hsa-let-7a-5p,
hsa-miR-1273h-5p, hsa-miR-942-5p, hsa-miR-3152-3p, hsa-miR-4703-3p, hsa-miR-3195, hsa-miR-371a-5p, hsa-miR-520c-5p, hsa-miR-502-3p, hsa-miR-3178, hsa-miR-938, hsa-miR-5703, hsa-miR-4741, hsa-miR-605-5p, hsa-miR-532-5p, hsa-miR-6868-5p, hsa-miR-16-5p, hsa-miR-4804-5p, hsa-miR-6873-5p, hsa-miR-6715b-3p, hsa-miR-8062, hsa-miR-661, hsa-miR-30c-1-3p, hsa-miR-6866-5p, hsa-miR-4653-3p, hsa-miR-203b-3p,
hsa-miR-129-2-3p, hsa-miR-664a-5p, hsa-miR-3714, hsa-miR-432-5p, hsa-miR-613, hsa-miR-3915, hsa-miR-510-3p, hsa-miR-5007-5p, hsa-miR-887-5p, hsa-miR-574-5p, hsa-miR-450b-3p, hsa-miR-873-3p, hsa-miR-7846-3p, hsa-miR-5100, hsa-miR-3153, hsa-miR-4766-3p, hsa-miR-4524b-5p, hsa-miR-200c-3p, hsa-miR-31-5p, hsa-miR-3074-3p, hsa-miR-5006-3p, hsa-miR-4635, hsa-miR-103a-3p, hsa-miR-6809-5p, hsa-miR-302a-3p,
hsa-miR-500a-3p, hsa-miR-769-3p, hsa-miR-511-5p, hsa-miR-877-3p, hsa-miR-125b-2-3p, hsa-miR-6884-5p, hsa-miR-30e-5p, hsa-miR-5007-3p, hsa-miR-6758-5p, hsa-miR-761, hsa-miR-939-3p, hsa-miR-3117-5p, hsa-miR-4436a, hsa-miR-6827-3p, hsa-miR-3911, hsa-miR-5190, hsa-miR-7976, hsa-miR-5192, hsa-miR-4695-5p, hsa-miR-759, hsa-miR-3190-5p, hsa-miR-6852-5p, hsa-miR-5587-3p, hsa-miR-6754-5p, hsa-miR-1304-3p,
hsa-miR-328-5p, hsa-miR-580-5p, hsa-miR-4534, hsa-miR-3132, hsa-miR-125a-3p, hsa-miR-4678, hsa-miR-3620-5p, hsa-miR-518e-5p, hsa-miR-3202, hsa-miR-6859-5p, hsa-miR-7973, hsa-miR-4323, hsa-miR-6768-3p, hsa-miR-6088, hsa-miR-181b-2-3p, hsa-miR-141-3p, hsa-miR-548t-5p, hsa-miR-4776-3p, hsa-miR-6762-3p, hsa-miR-4719, hsa-miR-4524a-3p, hsa-miR-874-5p, hsa-miR-892c-5p, hsa-miR-6507-5p, hsa-miR-410-3p,
hsa-miR-3184-3p, hsa-miR-2116-3p, hsa-miR-6075, hsa-miR-4443, hsa-miR-6788-5p, hsa-miR-2277-3p, hsa-miR-210-3p, hsa-miR-4524a-5p, hsa-miR-4650-5p, hsa-miR-4703-5p, hsa-miR-660-3p, hsa-miR-5000-5p, hsa-miR-744-5p, hsa-miR-431-5p, hsa-miR-630, hsa-miR-510-5p, hsa-miR-122b-5p, hsa-miR-6855-5p, hsa-miR-631, hsa-miR-5194, hsa-miR-8064, hsa-miR-499a-3p, hsa-miR-92a-1-5p, hsa-miR-548at-5p, hsa-miR-190b-5p,
hsa-miR-93-3p, hsa-miR-495-5p, hsa-miR-6865-3p, hsa-miR-1272, hsa-miR-4285, hsa-miR-302c-3p, hsa-miR-3924, hsa-miR-556-3p, hsa-miR-4428, hsa-miR-192-5p, hsa-miR-5702, hsa-miR-135a-5p, hsa-miR-377-5p, hsa-miR-4733-5p, hsa-miR-4717-5p, hsa-miR-200c-5p, hsa-miR-9500, hsa-miR-5683, hsa-miR-3612, hsa-miR-4659a-3p, hsa-miR-5186, hsa-miR-664a-3p, hsa-miR-6829-5p, hsa-miR-4433b-3p, hsa-miR-193b-3p,
hsa-miR-4475, hsa-miR-548az-5p, hsa-miR-4469, hsa-miR-4668-3p, hsa-miR-1266-3p, hsa-miR-149-3p, hsa-miR-7978, hsa-miR-5047, hsa-miR-4699-3p, hsa-miR-652-5p, hsa-miR-6873-3p, hsa-let-7i-5p, hsa-miR-3677-5p, hsa-miR-4713-5p, hsa-miR-4793-3p, hsa-miR-205-5p, hsa-miR-548at-3p, hsa-miR-6761-3p, hsa-miR-92a-2-5p, hsa-miR-153-5p, hsa-miR-7161-3p, hsa-miR-21-3p, hsa-miR-3675-3p, hsa-miR-935, hsa-miR-1252-5p,
hsa-miR-567, hsa-miR-4264, hsa-miR-4478, hsa-miR-26a-1-3p, hsa-miR-6515-3p, hsa-miR-1228-3p, hsa-miR-4488, hsa-miR-6794-5p, hsa-miR-4772-3p, hsa-miR-6833-3p, hsa-miR-3127-3p, hsa-miR-302d-3p, hsa-miR-3130-3p, hsa-miR-744-3p, hsa-miR-367-5p, hsa-miR-523-5p, hsa-miR-4670-3p, hsa-miR-4721, hsa-miR-17-3p, hsa-miR-1207-5p, hsa-miR-6867-3p, hsa-miR-3175, hsa-miR-329-3p, hsa-miR-3198, hsa-miR-6785-5p,
hsa-miR-4776-5p, hsa-miR-676-5p, hsa-miR-496, hsa-miR-4769-3p, hsa-miR-1270, hsa-miR-145-5p, hsa-miR-1237-5p, hsa-miR-181a-5p, hsa-miR-433-3p, hsa-miR-6794-3p, hsa-miR-642a-5p, hsa-miR-3661, hsa-miR-5692a, hsa-miR-6832-5p, hsa-miR-491-3p, hsa-miR-1267, hsa-miR-4464, hsa-miR-365b-5p, hsa-miR-6748-3p, hsa-miR-4791, hsa-miR-143-5p, hsa-miR-203a-3p, hsa-miR-4438, hsa-miR-93-5p, hsa-let-7g-3p,
hsa-miR-3135b, hsa-miR-6835-3p, hsa-miR-6880-5p, hsa-miR-3125, hsa-miR-654-3p, hsa-miR-6851-5p, hsa-miR-3141, hsa-miR-582-3p, hsa-miR-937-5p, hsa-miR-454-3p, hsa-miR-589-3p, hsa-miR-3619-5p, hsa-miR-3194-5p, hsa-miR-6786-5p, hsa-miR-8073, hsa-miR-3145-3p, hsa-miR-1251-3p, hsa-miR-1265, hsa-miR-6499-3p, hsa-miR-4757-5p, hsa-miR-4530, hsa-miR-1288-5p, hsa-miR-921, hsa-miR-6777-3p, hsa-miR-5681a,
hsa-miR-7111-5p, hsa-miR-3606-5p, hsa-miR-6750-5p, hsa-miR-215-5p, hsa-miR-4656, hsa-miR-487a-5p, hsa-miR-23a-3p, hsa-miR-4646-3p, hsa-miR-223-5p, hsa-miR-3150b-3p, hsa-miR-4457, hsa-miR-1268a, hsa-miR-6133, hsa-miR-6797-5p, hsa-miR-4531, hsa-miR-6809-3p, hsa-miR-23b-3p, hsa-miR-3138, hsa-miR-6502-3p, hsa-miR-363-3p, hsa-miR-8089, hsa-miR-3144-3p, hsa-miR-197-3p, hsa-miR-4290, hsa-miR-4661-3p,
hsa-miR-3943, hsa-miR-4433a-3p, hsa-miR-193b-5p, hsa-miR-5580-3p, hsa-miR-4516, hsa-miR-7157-3p, hsa-miR-4327, hsa-miR-4279, hsa-miR-4755-3p, hsa-miR-487b-5p, hsa-miR-492, hsa-miR-1229-5p, hsa-miR-4667-5p, hsa-miR-6881-3p, hsa-miR-4662a-5p, hsa-miR-4784, hsa-miR-654-5p, hsa-miR-5195-5p, hsa-miR-365a-5p, hsa-miR-3652, hsa-miR-3671, hsa-miR-5196-3p, hsa-miR-450a-1-3p, hsa-miR-7856-5p, hsa-miR-6796-5p,
hsa-miR-650, hsa-miR-612, hsa-miR-4781-3p, hsa-miR-4518, hsa-miR-4510, hsa-miR-30d-5p, hsa-miR-4796-3p, hsa-miR-8079, hsa-miR-137-3p, hsa-miR-6742-5p, hsa-miR-527, hsa-miR-216a-3p, hsa-miR-200a-3p, hsa-miR-513a-5p, hsa-miR-4782-3p, hsa-miR-133a-3p, hsa-miR-6805-3p, hsa-miR-494-5p, hsa-miR-548f-3p, hsa-miR-488-3p, hsa-miR-5685, hsa-miR-5189-5p, hsa-miR-6816-5p, hsa-miR-524-5p, hsa-miR-551b-3p,
hsa-miR-4747-5p, hsa-miR-25-3p, hsa-miR-6886-3p, hsa-miR-6516-5p, hsa-miR-4313, hsa-miR-200a-5p, hsa-miR-4715-3p, hsa-miR-183-5p, hsa-miR-6813-5p, hsa-miR-3151-3p, hsa-miR-191-5p, hsa-miR-522-3p, hsa-miR-142-5p, hsa-miR-3180-3p, hsa-miR-6893-5p, hsa-miR-4795-5p, hsa-miR-9-5p, hsa-miR-6717-5p, hsa-miR-506-3p, hsa-miR-497-5p, hsa-miR-5193, hsa-miR-299-5p, hsa-miR-512-3p, hsa-miR-4659b-3p, hsa-miR-6769a-5p,
hsa-miR-30b-3p, hsa-miR-2276-5p, hsa-miR-432-3p, hsa-miR-20a-5p, hsa-miR-1179, hsa-miR-1260a, hsa-miR-6134, hsa-miR-4742-3p, hsa-miR-3119, hsa-miR-3691-3p, hsa-miR-19a-3p, hsa-miR-6745, hsa-miR-6768-5p, hsa-miR-3689d, hsa-miR-1226-3p, hsa-miR-32-5p, hsa-miR-4725-5p, hsa-miR-4454, hsa-miR-6799-5p, hsa-miR-424-3p, hsa-miR-1204, hsa-miR-5699-5p, hsa-miR-4768-3p, hsa-miR-218-2-3p, hsa-miR-298,
hsa-miR-1305, hsa-miR-520b-3p, hsa-miR-6893-3p, hsa-miR-648, hsa-miR-4777-3p, hsa-miR-651-3p, hsa-let-7d-5p, hsa-miR-5001-5p, hsa-miR-6813-3p, hsa-miR-6810-5p, hsa-miR-657, hsa-miR-483-3p, hsa-miR-520d-5p, hsa-miR-5581-5p, hsa-miR-665, hsa-miR-616-3p, hsa-miR-17-5p, hsa-miR-4441, hsa-miR-545-3p, hsa-miR-4726-3p, hsa-miR-146b-3p, hsa-miR-4761-3p, hsa-miR-185-5p, hsa-miR-194-3p, hsa-miR-3692-3p,
hsa-miR-2467-3p, hsa-miR-6862-3p, hsa-miR-452-3p, hsa-miR-129-1-3p, hsa-miR-4295, hsa-miR-7110-5p, hsa-miR-5585-5p, hsa-miR-6870-5p, hsa-miR-4535, hsa-miR-548ah-5p, hsa-miR-1266-5p, hsa-miR-520a-5p, hsa-miR-637, hsa-miR-30b-5p, hsa-miR-532-3p, hsa-miR-542-3p, hsa-miR-216a-5p, hsa-miR-6504-3p, hsa-miR-6879-3p, hsa-miR-2115-3p, hsa-miR-7845-5p, hsa-miR-141-5p, hsa-miR-208b-5p, hsa-miR-6735-5p, hsa-miR-7843-5p,
hsa-miR-4701-5p, hsa-miR-491-5p, hsa-miR-8485, hsa-miR-1277-5p, hsa-miR-3201, hsa-miR-4777-5p
